Gene list: Ciliary Dyskinesia
Species: Homo sapiens
Database: Enrichr library GeDiPNet 2023
Set type: genes associated with a disease
Resource: http://gedipnet.bicnirrh.res.in/

Genes (60):
DNAH11 DNAH8 DNAH9 DNAAF11 DNAAF4 RSPH3 URAHP DRC1 DNAI2 DRC2 PRKAR1B DNAAF6 HYDIN GAS2L2 RPGRIP1L DNAAF3 CCDC40 CCNO DNAAF1 DNAH5 RPGR TTC14 CCDC39 LRRC56 RSPH4A
RSPH1 RSPH9 ZMYND10 CFAP221 DNAAF19 SPEF2 SPAG1 EPDR1 FAM187A DRC4 IFT122 STK36 CFAP300 ODAD2 INPP5E ODAD1 CFAP298 DNAH8-AS1 MCIDAS DNAL1 DNAH7 NEK10 DNAI1 OFD1 NME8
CDCA7L DNAAF4-CCPG1 DNAJB13 ODAD3 ODAD4 DNAAF5 FOXJ1 DNAH1 DNAAF2 TTC12
